Disease: Uremia syndrome
Species: Homo sapiens
Database: DisGeNET, all sources
UMLS: C0302810
Class: Disease or Syndrome

Score below 0.1, mostly text-mined (7):
- CFH (complement factor H)
- STX2 (syntaxin 2)
- CFI (complement factor I)
- C4BPA (complement component 4 binding protein alpha)
- C4BPB (complement component 4 binding protein beta)
- CD46 (CD46 molecule)
- MCHR2 (melanin concentrating hormone receptor 2)
